# Immune system cancer

Organism: Homo sapiens
Source: Enrichr library Jensen DISEASES
Set type: genes associated with a disease
Resource: http://diseases.jensenlab.org/

Genes (137):
DNAH9, IDH2, GNA13, SMARCA4, TLN2, MYC, RYR2, ATRX, KCNT2, HMCN1, APC, ADGRL3, MEF2B, STAT3, KRAS, SF3B1, ABCA4, ATM, JAK2, CBL, JAK3, NOTCH1, PCLO, GATA1, UNC5D,
NF1, SGK1, ADGRV1, TET1, MUC2, DSG2, SPEN, CSMD3, DTX1, IKZF3, H1-4, DNMT3A, CD36, U2AF1, MUC4, DMD, B2M, SRSF2, TRRAP, NOTCH2, TET2, BRINP3, TNFAIP3, EGFR, TYK2,
ARID1A, JAKMIP2, CCND1, ANO5, PIM1, TNFRSF14, TSHZ2, FLT3, PTEN, XPO1, ABL1, GATA2, IRF4, ADGRL2, CREBBP, RYR1, BCL6, FGFR3, CRLF2, SYNE1, NLRP7, CFAP251, FRMPD1, SI, PAX5,
GCN1, PDZRN3, MYOM2, POT1, BCL2, CDH10, TEX15, KMT2D, RUNX1, CEP112, DSCAML1, FAT4, MAGI1, CSF1R, PAPPA2, PHF6, BTG1, DMXL1, CARD11, LRP1, HYDIN, RELN, EZH2, MED12, LRP1B,
KIT, XIRP2, LRIG3, NSD1, ID3, CCND3, DSP, MPL, USH2A, CDC50A, PTPN11, CDKN2A, KMT2C, MYD88, ZNF91, TAF1L, SPTBN1, JAK1, SORCS3, CTNNB1, SETBP1, ANK2, CD79B, TP53, DYNC1H1,
CEBPA, TTN, H1-2, CELSR2, NRAS, MUC16, FBXW7, BRAF, PTPN14, IDH1, ASXL1, EP300
